Curated gene-disease associations, DisGeNET
Organism: Homo sapiens

DEAFNESS, CHILDHOOD-ONSET NEUROSENSORY, AUTOSOMAL RECESSIVE 8: TMPRSS3
DEAFNESS, DIGENIC, GJB2/GJB3 (disorder): GJB2, GJB6, GJB3
DEAFNESS, DIGENIC, GJB2/GJB6 (disorder): GJB2, GJB6, GJB3
DEAFNESS, DYSTONIA, AND CEREBRAL HYPOMYELINATION: BCAP31
DEAFNESS, NONSYNDROMIC, MODIFIER 1 (disorder): EEF1AKNMT
DEAFNESS, X-LINKED 1 (disorder): PRPS1
DEAFNESS, X-LINKED 4 (disorder): SMPX
DEAFNESS, X-LINKED 5 (disorder): AIFM1
DEAFNESS, X-LINKED 6: COL4A6
DEAFNESS, X-LINKED 7: GPRASP2
DEHYDRATED HEREDITARY STOMATOCYTOSIS 1 WITH OR WITHOUT PSEUDOHYPERKALEMIA AND/OR PERINATAL EDEMA: PIEZO1
DEHYDRATED HEREDITARY STOMATOCYTOSIS 2: KCNN4
DEND syndrome: KCNJ11
DERMODISTORTIVE URTICARIA: ADGRE2
DESANTO-SHINAWI SYNDROME: WAC
DESBUQUOIS DYSPLASIA 1: CANT1
DESBUQUOIS DYSPLASIA 2: XYLT1
DEVELOPMENTAL DELAY AND SEIZURES WITH OR WITHOUT MOVEMENT ABNORMALITIES: DHDDS
DEVELOPMENTAL DELAY WITH SHORT STATURE, DYSMORPHIC FEATURES, AND SPARSE HAIR: DPH1
DEVELOPMENTAL DELAY, INTELLECTUAL DISABILITY, OBESITY, AND DYSMORPHIC FEATURES: PHIP
DEVELOPMENTAL DYSPLASIA OF THE HIP 1: GDF5
DIABETES MELLITUS, INSULIN-DEPENDENT, 10: IL2RA
DIABETES MELLITUS, INSULIN-DEPENDENT, 12: CTLA4
DIABETES MELLITUS, INSULIN-DEPENDENT, 2: INS
DIABETES MELLITUS, INSULIN-DEPENDENT, 20 (disorder): HNF1A
DIABETES MELLITUS, INSULIN-DEPENDENT, 22 (disorder): CCR5
DIABETES MELLITUS, INSULIN-DEPENDENT, 5: SUMO4
DIABETES MELLITUS, NONINSULIN-DEPENDENT, 1 (disorder): CAPN10
DIABETES MELLITUS, NONINSULIN-DEPENDENT, 5: TBC1D4
DIABETES MELLITUS, TRANSIENT NEONATAL, 2 (disorder): ABCC8
DIABETES MELLITUS, TRANSIENT NEONATAL, 3 (disorder): KCNJ11
DIAMOND-BLACKFAN ANEMIA 11: RPL26
DIAMOND-BLACKFAN ANEMIA 12: RPL15
DIAMOND-BLACKFAN ANEMIA 13: RPS29
DIAMOND-BLACKFAN ANEMIA 14 WITH MANDIBULOFACIAL DYSOSTOSIS: TSR2
DIAMOND-BLACKFAN ANEMIA 15 WITH MANDIBULOFACIAL DYSOSTOSIS: RPS28
DIAMOND-BLACKFAN ANEMIA 16: RPL27
DIAMOND-BLACKFAN ANEMIA 17: RPS27
DIAMOND-BLACKFAN ANEMIA-LIKE: EPO
DIARRHEA 10, PROTEIN-LOSING ENTEROPATHY TYPE: PLVAP, DGAT1
